Curated Gene Ontology annotations of one organism
Evidence codes: ISS sequence or structural similarity

membrane (cellular component, GO:0016020)
- RHO (Rhodopsin): located in, ISS

plasma membrane (cellular component, GO:0005886)
- RHO: located in, ISS

retinal binding (molecular function, GO:0016918)
- RHO: enables, ISS

Organism: Alloteuthis subulata
